regulation of cell adhesion molecule production
Rattus norvegicus, Gene Ontology annotations

Any process that modulates the rate, frequency or extent of cell adhesion molecule production. Cell adhesion molecule production is the appearance of a cell adhesion molecule as a result of its biosynthesis or a decrease in its catabolism.

Identifier: GO:0060353
Parent terms: is a regulation of cellular process
Regulates: regulates cell adhesion molecule production
Child terms with annotated genes: negative regulation of cell adhesion molecule production (14); positive regulation of cell adhesion molecule production (3)
Aspect: biological process
Evidence codes: ISO sequence orthology

Genes annotated directly (1):
- Fut7 (fucosyltransferase 7): involved in, ISO

Further genes annotated to more specific terms (17):
Mir221 Mir146a Apoa1 Ifnb1 Mir222 Mir206 Aqp4 Mir27b Crebbp Glrx Notch1 Myocd Mir101-2 Mir101a Mir20a Mir144 Notch4
